# hematopoietic stem cell migration (GO:0035701)

Organism: Danio rerio
Source: FishEnrichr library GO Biological Process 2018
Set type: genes annotated to a Gene Ontology biological process

Genes (10):
- bmi1a (BMI1 proto-oncogene, polycomb ring finger a)
- cebpa (CCAAT enhancer binding protein alpha)
- cnr2 (cannabinoid receptor 2)
- cxcl12a (C-X-C motif chemokine ligand 12a)
- mmp2 (matrix metallopeptidase 2)
- mmp9 (matrix metallopeptidase 9)
- myb (MYB proto-oncogene, transcription factor)
- selp (selectin P)
- selplg (selectin P ligand)
- sox32 (SRY-box transcription factor 32)
